Regulator: Neil2 (nei like 2 (E. coli))
Species: Mus musculus
Database: RegNetwork

Targets (29):
Arl3, Aurka, Birc5, Calm2, Capn6, Cdc16, Cdk1, Clasp1, Hdac3, Keap1, Kif18a, Klhl21, Kntc1, Nthl1, Nusap1, Ogg1, Pafah1b1, Plk1, Polb, Septin2, Ska1, Ska3, Spag5, Tbl1xr1, Tpx2,
Tubg1, Tubg2, Tubgcp3, Zw10
